Organism: Mus musculus
Source: Rat Genome Database disease ontology annotations
Evidence codes: IAGP association of genotype and phenotype; IMP mutant phenotype; ISO sequence orthology

Genes annotated directly (5):
- Bcorl1 (BCL6 co-repressor-like 1): ISO from ClinVar PMID:27993330
- Dicer1 (dicer 1, ribonuclease type III): IMP PMID:25500911; ISO from CTD; ISO from ClinVar PMID:15242644; 1 more
- Fgf9 (fibroblast growth factor 9): IAGP from MouseDO
- Trp53 (transformation related protein 53): ISO from ClinVar PMID:10732753
- Yy1 (YY1 transcription factor): IAGP from MouseDO

Disease: pleuropulmonary blastoma
A pulmonary blastoma that derives from the lung or pleural cavity.
Identifier: DOID:4769
Synonyms: DICER1-RELATED PLEUROPULMONARY BLASTOMA CANCER PREDISPOSITION SYNDROME; PPB; PPB familial tumor and dysplasia syndrome; PPBFTDS
Parent terms: is a pulmonary blastoma
